# RPA2

Organism: Homo sapiens
Source: miEAA, NPInter mature

microRNAs (90):
hsa-miR-30a-3p hsa-miR-4291 hsa-miR-1283 hsa-miR-519a-3p hsa-miR-221-3p hsa-miR-20a-3p hsa-miR-4254 hsa-miR-767-3p hsa-miR-130a-3p hsa-miR-520g-3p hsa-miR-301b-3p hsa-miR-30c-1-3p hsa-miR-223-3p hsa-miR-301a-3p hsa-miR-1260a hsa-miR-93-3p hsa-miR-1183 hsa-miR-106a-3p hsa-miR-29a-3p hsa-miR-922 hsa-miR-548w hsa-miR-802 hsa-miR-4308 hsa-miR-592 hsa-miR-1260b
hsa-miR-548b-3p hsa-miR-125b-1-3p hsa-miR-559 hsa-miR-494-3p hsa-miR-520h hsa-miR-590-3p hsa-miR-331-3p hsa-miR-214-3p hsa-miR-943 hsa-miR-4295 hsa-miR-20b-3p hsa-miR-4274 hsa-miR-134-5p hsa-miR-4255 hsa-miR-761 hsa-miR-3118 hsa-miR-130b-3p hsa-miR-3136-5p hsa-miR-548c-3p hsa-miR-493-3p hsa-miR-302a-3p hsa-miR-2278 hsa-miR-545-3p hsa-miR-1226-3p hsa-miR-595
hsa-miR-17-3p hsa-miR-106b-3p hsa-miR-3169 hsa-miR-3666 hsa-miR-452-3p hsa-miR-30d-3p hsa-miR-3171 hsa-miR-30b-3p hsa-miR-21-3p hsa-miR-657 hsa-miR-548j-5p hsa-miR-548i hsa-miR-1200 hsa-miR-519d-3p hsa-miR-324-3p hsa-miR-3121-3p hsa-miR-4303 hsa-miR-1208 hsa-miR-1913 hsa-miR-519b-3p hsa-miR-598-3p hsa-miR-338-3p hsa-miR-548d-3p hsa-miR-570-3p hsa-miR-454-3p
hsa-miR-126-3p hsa-miR-548h-5p hsa-miR-642a-5p hsa-miR-519c-3p hsa-miR-367-3p hsa-miR-605-5p hsa-miR-526b-3p hsa-miR-650 hsa-miR-34a-3p hsa-miR-3153 hsa-miR-502-3p hsa-miR-30e-3p hsa-miR-548g-3p hsa-miR-339-3p hsa-miR-548a-5p
